mycosis fungoides
Homo sapiens, Harmonizome dataset DISEASES Text-mining Gene-Disease Association Evidence Scores

OMIM mapping confirmed by DO. [SN]. (Human Disease Ontology, DOID_8691)

Set type: disease
Association: gene-disease associations from automated text-mining of biomedical literature
Measurement: association by text-mining

Genes (189):
CD4, CD7, TIA1, PLS3, MDFI, CD5, CCL27, NCAM1, IL2, CCL17, IL2RA, HECA, NAV3, CXCR3, CD52, IGFL2, CXCL13, OAT, ALK, IFNA1, TNFRSF8, TARP, KIR3DL2, FOXP3, PTPRC,
CD1A, DUSP22, GZMB, PHYH, LGTN, KLHL42, CCR3, BCL7A, RHOF, TRIP13, ICAM1, GTSF1, CCL22, NKG7, GNG8, LAMP3, FUT4, TOX, IRF4, CCR7, IL15, BCL6, CXCL9, CD68, B3GAT1,
SKAP1, LAX1, PNP, SKP1, NCR1, PAX5, TP53, CD209, GZMA, STAT3, CDKN2B, S100A5, DLEU1, CHL1, CD79A, IL7, TSGA10, TMPO, CXCL10, IL32, RAB10, ADA, LCK, MIR93, SCARB2,
IL4, CCHCR1, CCL26, IFNA2, CTAGE1, ICAM3, CD40LG, PAX2, CD36, DNM3, CD8A, ITGAL, ANGPT4, BOK, BCL2L10, ITGA4, UNC13B, SCPEP1, LUZP4, THY1, CCR5, PRF1, SCARB1, CCR8, STK24,
CD164, MTAP, HELLS, CD160, PANX2, CNOT8, B2M, DEFA3, CCL21, S100A9, NFKBIZ, STAT2, CCR6, CDKN2A, RAB2A, S100A7, SIRPA, STAT4, IFNE, SELE, PDLIM7, MIR223, CD22, CDO1, PCNA,
PLVAP, MBNL1, STAT5A, CADM1, PIDD1, PDPN, S100P, CCL18, TRAC, TFRC, MIRLET7D, JUND, CCDC27, FAS, VCAM1, PTPRG, IFNA21, RBP2, LYZ, CD207, KPNA2, CD19, ENTPD1, CD244, IFNGR2,
CDSN, ESPN, IFNA17, FABP5, STK26, CD1B, SSX4, SSX4B, MIR27B, ITGAM, HRAS, ZNF217, ZFYVE9, ITGAE, BCL11B, DNTT, CD1C, PLA2G4D, CXCR1, THBS4, ALPP, MLANA, HLA-C, SATB1, SET,
BAGE2, OAS1, HRK, KLF10, LY75, FSCN1, CD274, GPR15, KIR2DL2, ACP3, AHI1, CCL11, CD58, JAK3
